# perineurioma

Organism: Homo sapiens
Source: Harmonizome dataset GeneRIF Biological Term Annotations
Set type: biological term
Association: gene-biological term associations from literature-supported statements describing functions of genes
Measurement: association by literature curation

Neoplasms which arise from nerve sheaths formed by SCHWANN CELLS in the PERIPHERAL NERVOUS SYSTEM or by OLIGODENDROCYTES in the CENTRAL NERVOUS SYSTEM. Malignant peripheral nerve sheath tumors, NEUROFIBROMA, and NEURILEMMOMA are relatively common tumors in this category.. An uncommon, highly aggressive malignant tumor, arising from the peripheral nerves and affecting mostly adults in their third to sixth decades of life. It usually occurs in medium-sized and large nerves of the buttock, thigh, upper arm, or the paraspinal region. It may be associated with neurofibromatosis 1 (NF1). (Experimental Factor Ontology, EFO_0000760)

Genes (2):
BRAF, SLC2A1
